Set: GOBP_PARENTAL_BEHAVIOR
Species: Homo sapiens
Database: MSigDB 2026.2.Hs, GO biological process
Description: parental behavior
Exact source: GO:0060746

Members (8):
AVP, AVPR1A, HCN1, MBD2, OPRK1, OXT, OXTR, PTEN
